Organism: Bos taurus
Source: Gene Ontology annotations
Aspect: biological process
Evidence codes: IEA electronic annotation

Genes annotated directly (1):
- IL23A (interleukin 23 subunit alpha): involved in, IEA

Further genes annotated to more specific terms (19):
- ANXA1 (annexin A1)
- BOLA-DRA (major histocompatibility complex, class II, DR alpha)
- BRD2 (bromodomain containing 2)
- CD81 (CD81 molecule)
- EP300 (E1A binding protein p300)
- GLI3 (GLI family zinc finger 3)
- HSPH1 (heat shock protein family H (Hsp110) member 1)
- IHH (Indian hedgehog signaling molecule)
- IL12B (interleukin 12B)
- NCKAP1L (NCK associated protein 1 like)
- NFKBIZ (NFKB inhibitor zeta)
- NKAP (NFKB activating protein)
- NLRP3 (NLR family pyrin domain containing 3)
- PTPN22 (protein tyrosine phosphatase non-receptor type 22)
- RASAL3 (RAS protein activator like 3)
- RHOA (ras homolog family member A)
- SHH (sonic hedgehog signaling molecule)
- SOCS1 (suppressor of cytokine signaling 1)
- SOCS5 (suppressor of cytokine signaling 5)

GO term: positive regulation of alpha-beta T cell activation
Any process that activates or increases the frequency, rate or extent of alpha-beta T cell activation.
Identifier: GO:0046635
Synonyms: positive regulation of alpha-beta T lymphocyte activation; positive regulation of alpha-beta T-cell activation; positive regulation of alpha-beta T-lymphocyte activation; up regulation of alpha-beta T cell activation; up-regulation of alpha-beta T cell activation; upregulation of alpha-beta T cell activation
Parent terms: is a regulation of alpha-beta T cell activation; is a positive regulation of T cell activation
Regulates: positively regulates alpha-beta T cell activation
Child terms with annotated genes: positive regulation of alpha-beta T cell differentiation (15); positive regulation of alpha-beta T cell proliferation (5); positive regulation of NK T cell activation (4); positive regulation of CD4-positive, alpha-beta T cell activation (11); positive regulation of CD8-positive, alpha-beta T cell activation (2)
